NS1 Mediated Effects On Host Pathways R-HSA-168276
Homo sapiens, Enrichr library Reactome 2022

Set type: genes taking part in a curated pathway
Resource: https://reactome.org/download-data

Genes (42):
NUP50, KPNA1, NDC1, POM121, NUP93, NUP42, NUP133, RANBP2, PABPN1, NUP155, KPNA4, KPNB1, POM121C, NUP62, NUP160, ISG15, NUP35, GNL3, SEC13, NUP188, AAAS, NUP85, NUP98, EIF2AK2, KPNA3,
NUP214, SEH1L, NUP54, NUP210, KPNA5, KPNA7, NUP58, NUP88, KPNA2, NUP205, RNASE7, NUP43, NUP153, CPSF4, NUP107, NUP37, TPR
